Transcription factor: POU3F2 (POU class 3 homeobox 2)
Species: Homo sapiens
Database: ChEA3 tissue library, skin
Content: genes co-expressed with the factor in samples of this tissue

Co-expressed genes (300):
POU3F4, SOX1, PRTG, GBX2, DPYSL5, EN2, KLHDC8A, CTNND2, CRB2, RFX4, CNTFR, NCAN, SOX3, LRRC55, CPNE4, SEMA5B, APC2, EFCC1, RP11-216N14.5, HNRNPUP1, SMOC1, ILDR2, NES, CELF3, PCDH19,
IGDCC3, TMEM151B, CNPY1, POU3F3, LRRC4B, TTYH1, PCDH8, NEUROG2, SPSB4, IGFBPL1, DCC, EPCIP, ST8SIA2, GSX1, SCRT1, PEG10, TRAPPC13P1, KCNC1, TUBA1A, TOX3, NKAIN4, TAAR3P, CACNG4, ST6GALNAC5, DPYSL4,
DTX4, SOX11, BTBD17, PTPRZ1, LRRTM3, PREX1, PLCH1, NXPH1, PAX5, PCDH15, COL2A1, BASP1P1, MACROH2A2, MARCKSL1, TMEM200C, RP1-161N10.1, LY6H, RGMA, DBX1, SOX21, BRSK2, TMEM121B, PTPRD, CTC-398G3.6, KCNH8,
WSCD1, CTXN1, GREB1L, PTPRN2, KCNQ2, CCDC177, CKB, RHBDL3, CRMP1, GAP43, GREB1, RP11-364B14.3, MSI1, OR5AK4P, MTTP, LPL, GXYLT1P3, SEPTIN3, SHD, APLP1, MMD2, MLC1, HMGN2P6, SORBS2, FIGNL2,
TAGLN3, FXYD6, CACNG7, TSPAN11, EFNA2, STMN3, PTN, FGFBP3, MEX3A, OR5AK2, TUBB2B, LGI2, MAPK10, SNX18P13, PNMA2, FREM1, ZIC1, ZNF423, NRGN, KLHL14, HMGN2P3, NEFM, CRABP1, BSN, KIF1B,
TSPAN18, LYPD1, UBE2SP1, HMGN2P15, DCAF12L2, SIPA1L2, RPRML, MDK, GRM3, LRIG1, SLC8A3, ADGRL2, NEFL, CNIH2, NXPH2, GALP, CNN2P2, ABTB2, TRIM24, ILF3, PPM1E, B4GALNT4, TMSB15A, MAGI1, NEUROG3,
SALL2, SNRPGP2, FABP7, CRISPLD1, RP11-96L14.8, PATZ1, MGAT3, PRDM12, ZSCAN1, ANKRD63, FZD3, ASCL1, LMNB1, NXF4, SHC3, SNAI1P1, SLC35F1, MSI2, SOX8, ABAT, TTBK1, EN1, TENM3, SPRY2, NLGN3,
RP11-341A11.3, ZBTB12, OLFM3, SFPQ, MED15P8, TRIM53CP, OLIG1, RP11-56P9.5, MYH10, DCHS1, BHLHE23, FOXD4L4, CBX2, NECAB2, CENPV, ELFN1, RP11-1221G12.2, SRGAP3, EZH2, PBX2, CSPG5, FYN, NASP, RP11-72M10.7, CPLX2,
FOXP4, RGS8, CKS1BP3, PCDHGA3, GNG4, CYP26A1, PSPC1, DOT1L, NR5A1, LRRC4, CADM4, SDK2, KLHL25, NRP2, VANGL2, IGF2BP1, MANEAL, NELL2, SHISA3, KISS1R, ARK2C, ZNF48, TIMELESS, TRIM48, EWSR1,
TRIM49B, FAM171A2, CCNJ, FAM181A, GNG2, SALL1, ALKAL2, MTCL3, QKI, HIC2, EFNB2, CDO1, CHD7, EFNB3, HIPK2, LLGL1, RP11-434H6.2, SNX18P8, CNTN6, CCDC182, SNX18P4, RP11-344E13.1, RP11-424C20.2, SMARCA4, STOX2,
BCL9, PODXL2, SLC18A3, CYTH2, SMO, RP11-403B2.10, PRR36, CDH2, PIP5K1B, UBE2E3, SPRY1, ISYNA1, BAALC, CDH20, GNRHR2P1, CCDC184, FAM222A, TEAD2, B3GAT1, HNRNPD, SEC14L1, CYP4F24P, MVB12B, PSD, CT47A7,
TCF12, PHF21B, KCNF1, FOLH1, FUS, TUBB2A, GRIN2B, DUX4L45, HS6ST1, TMEM178A, DYNLL2, FAT3, SPATA13, AC007326.9, MAGEL2, DIO3, ADGRA1, SMARCD1, SMARCB1, APBA2, TCF3, EPB41, DPF1, FAM201B, HNRNPDL
